mthfd1
Homo sapiens, Harmonizome dataset GeneRIF Biological Term Annotations

methylenetetrahydrofolate dehydrogenase (NADP+ dependent) 1, methenyltetrahydrofolate cyclohydrolase, formyltetrahydrofolate synthetase. This gene encodes a protein that possesses three distinct enzymatic activities, 5,10-methylenetetrahydrofolate dehydrogenase, 5,10-methenyltetrahydrofolate cyclohydrolase and 10-formyltetrahydrofolate synthetase. Each of these activities catalyzes one of three sequential reactions in the interconversion of 1-carbon derivatives of tetrahydrofolate, which are substrates for methionine, thymidylate, and de novo purine syntheses. The trifunctional enzymatic activities are conferred by two major domains, an aminoterminal portion containing the dehydrogenase and cyclohydrolase activities and a larger synthetase domain. [provided by RefSeq, Jul 2008] (NCBI Entrez Gene Database, 4522)

Set type: biological term
Association: gene-biological term associations from literature-supported statements describing functions of genes
Measurement: association by literature curation

Genes (6):
MTRR, PLEKHG3, MTHFD1, MTHFR, MTR, CHURC1
